Organism: Homo sapiens
Source: GeneSigDB
Tissue: Leukemia
Study organism: Human
Platform: affy_Hu6800
Source paper: PMID 17313671, SuppTable1f1

Genes (12):
ELOA, GMPS, GTF3C2, RPL22, RPL27, RPL32, RPLP2, RPS18, RPS29, RPS3A, RPS5, SUB1

Signature: Leukemia_Li07_12genes_DNA/RNAProteinSynthesis
Supplementary Table1f Genes over-expressed in the highest PKC-? expressing (quartile 4) DLBCL patients: DNA  RNA  protein synthesis
